Phenotype: hypopituitarism
Species: Mus musculus
Database: Mouse Genome Informatics, Mammalian Phenotype annotations of single-gene genotypes
Description: reduction or cessation of secretion of one or more hormones from the anterior pituitary gland; this may result from ablation, tumors, infarction, or other trauma
Identifier: MP:0003348
Synonyms: pituitary insufficiency; reduced pituitary hormone secretion
Parent terms: is a abnormal pituitary secretion

Genes whose perturbation gives this phenotype (4):
- Mirc33: Mirc33<em1Smoc>/Mirc33<em1Smoc> PMID:34135859
- Apoe (apolipoprotein E): Apoe<tm1Unc>/Apoe<tm1Unc> PMID:10684907
- Slc6a3 (solute carrier family 6 (neurotransmitter transporter, dopamine), member 3): Slc6a3<tm1Mca>/Slc6a3<tm1Mca> PMID:9247269
- Prop1 (paired like homeodomain factor 1): Prop1<tm1Sac>/Prop1<tm1Sac> PMID:15459176
